Gene list: hsa-miR-4509
Species: Homo sapiens
Database: Harmonizome dataset TargetScan Predicted Conserved microRNA Targets
Link: http://www.targetscan.org/cgi-bin/targetscan/vert_70/targetscan.cgi?mirg=hsa-miR-4509
Set type: microRNA
Association: target gene-microRNA associations predicted using conserved miRNA seed sequences
Measurement: association by computational motif search

Genes (231):
MRTFB, RGMB, KIF3B, ZEB2, ZKSCAN8, ATP11AUN, MYF6, FAM43A, SGK3, C8orf44-SGK3, UBE2H, SLC7A7, PSEN2, ELSPBP1, MED26, PDE2A, CDH8, FAM220A, DRAM2, HMBOX1, RBM18, LYSMD1, ABLIM3, PPARGC1A, ACAP2,
ZNF710, PDE11A, METAP2, PRKRA, ZNF618, CA6, TRIM9, LOC100130705, BCAP29, CLMP, ALX4, AGGF1, PCDH10, GLS, TRPS1, TANC2, TMEM170B, MCC, TIAL1, ZMYM6, RCHY1, ADNP2, SLC25A4, PAM, ACSL4,
NCEH1, AHRR, LDHB, MMD, PTK2, ANKRD34C, NAPG, MPRIP, DPH6, RPRD1B, TFEB, SNX18, STC1, NDRG4, SYT9, CELF4, ANKRD13A, DCAF7, CDK13, NFIB, UBE2R2, SIRPA, KCNJ6, GATAD2A, CD2BP2,
SYNPO, IPCEF1, TMEM150A, ZNF410, PCGF3, ARL6IP1, PRSS53, GPD2, PPP5C, STK38, SYNCRIP, WHRN, PSD3, HDGF, OTULINL, ZNF471, MEIS2, RETREG1, NDUFC2, GPR173, YME1L1, IFT81, KCNQ3, LMOD1, BTG3,
CDC73, RBFOX1, DCAF8, ARID1A, PTBP2, DHX15, GPBP1, ZNF654, USP31, UBE2B, SMARCAD1, DIP2A, PHRF1, SLC12A2, ATP6V1C1, ITGA10, RAB39B, CADM2, LYPD6, PAX6, SP6, USP32, WDR1, SOS1, ANTXR2,
RABEP1, AP3B1, ZNF148, VAT1L, USP14, CEP70, EFEMP1, NREP, USP6, TMBIM6, HSDL1, DDX3X, SESTD1, HIPK2, HINFP, KIF23, HABP2, PLXNA4, TEAD1, CASK, CYB5R3, TBC1D30, MCL1, ANKRD13C, CPLX1,
RYR3, BCL2L11, CPEB3, UBE2QL1, TNRC6C, SPATS2L, HMGB1, C3orf38, GABPA, ARHGAP29, VPS37C, COX7A2L, TLL2, EIF4H, ANP32A, XRN1, NABP2, PPP2CA, GRSF1, TGFA, DIP2C, FURIN, SRSF6, ZBTB4, AFF4,
BAIAP2, PRKN, RBM24, RAB5B, TLL1, TCF7L2, C9orf40, PLEKHA8, SV2B, RASAL2, KY, YIPF6, EBF1, TENM1, ACVR2B, METTL8, SIK2, CDON, SIKE1, ADCY5, FLT1, GRAMD1A, RBMS1, MBNL3, NOL4L,
ARNT2, MTMR3, SFMBT2, SAMD12, SH3BGRL2, DNAJC5, CSRNP3, MEX3A, EVI5, C3orf70, ATP2B4, LUZP1, INO80D, PTPRD, TET3, ZMAT3, PHC3, SCAMP1, MDM4, ZNF704, MACC1, ZNF697, CREB5, VAPA, BCL2,
ANK3, CUX1, XYLT1, RORA, PARD3B, TTPAL
